Gene list: TG(20:2n6/18:1(11Z)/18:4(6Z,9Z,12Z,15Z))
Species: Homo sapiens
Database: Harmonizome dataset HMDB Metabolites of Enzymes
Link: http://www.hmdb.ca/metabolites/HMDB53388
Set type: metabolite
Association: protein-metabolite associations by manual literature curation
Measurement: association by literature curation

Genes (34):
DGAT2, CPT1B, LIPC, PNPLA3, DGAT1, LIPF, LIPG, LPL, MOGAT3, CETP, PNPLA4, LIPE, APOE, APOB, MOGAT2, CD36, PNLIPRP2, APOA4, MTTP, PLB1, APOC3, CPT1A, LIPA, PNLIP, PNLIPRP1,
CPT2, APOA1, CEL, P4HB, MOGAT1, MGLL, APOA5, CES1, SLC27A1
